Organism: Homo sapiens
Source: Enrichr library GeDiPNet 2023
Set type: genes associated with a disease
Resource: http://gedipnet.bicnirrh.res.in/

Genes (49):
- ABCA12 (ATP binding cassette subfamily A member 12)
- ABCB5 (ATP binding cassette subfamily B member 5)
- ABCD2 (ATP binding cassette subfamily D member 2)
- ABLIM2 (actin binding LIM protein family member 2)
- ACACB (acetyl-CoA carboxylase beta)
- ACOT9 (acyl-CoA thioesterase 9)
- ADA (adenosine deaminase)
- ADAM11 (ADAM metallopeptidase domain 11)
- ADAM19 (ADAM metallopeptidase domain 19)
- BMPR1A (bone morphogenetic protein receptor type 1A)
- BRCA1 (BRCA1 DNA repair associated)
- BRCA2 (BRCA2 DNA repair associated)
- CDC73 (cell division cycle 73)
- CDKN2A (cyclin dependent kinase inhibitor 2A)
- CTNNB1 (catenin beta 1)
- EPCAM (epithelial cell adhesion molecule)
- EPHA3 (EPH receptor A3)
- ERBB2 (erb-b2 receptor tyrosine kinase 2)
- FAN1 (FANCD2 and FANCI associated nuclease 1)
- GNAS (GNAS complex locus)
- HRAS (HRas proto-oncogene, GTPase)
- KRAS (KRas proto-oncogene, GTPase)
- MAP2K2 (mitogen-activated protein kinase kinase 2)
- MED12 (mediator complex subunit 12)
- MLH1 (mutL homolog 1)
- MLH3 (mutL homolog 3)
- MSH2 (mutS homolog 2)
- MSH6 (mutS homolog 6)
- MYCN (MYCN proto-oncogene, bHLH transcription factor)
- MYCNOS (MYCN opposite strand)
- NTHL1 (nth like DNA glycosylase 1)
- PALB2 (partner and localizer of BRCA2)
- PALLD (palladin, cytoskeletal associated protein)
- PIK3CA (phosphatidylinositol-4,5-bisphosphate 3-kinase catalytic subunit alpha)
- PMS1 (PMS1 homolog 1, mismatch repair system component)
- PMS2 (PMS1 homolog 2, mismatch repair system component)
- POLE (DNA polymerase epsilon, catalytic subunit)
- RNF43 (ring finger protein 43)
- RPS20 (ribosomal protein S20)
- RXRA (retinoid X receptor alpha)
- SDHB (succinate dehydrogenase complex iron sulfur subunit B)
- SEMA4A (semaphorin 4A)
- SF3B2 (splicing factor 3b subunit 2)
- SMAD4 (SMAD family member 4)
- STK11 (serine/threonine kinase 11)
- SYDE1 (synapse defective Rho GTPase activating protein 1)
- TGFBR2 (transforming growth factor beta receptor 2)
- TP53 (tumor protein p53)
- U2AF1 (U2 small nuclear RNA auxiliary factor 1)

Set: Pancreatic Adenocarcinoma
